# glioblast

Organism: Drosophila melanogaster
Source: FlyBase phenotype annotations (phenotypic class, or the anatomical structure affected)

Progenitor cell that gives rise only to glial cells and not neurons (Hartenstein, 2011).

Genes whose perturbation gives this phenotype (2):
- gcm (glial cells missing): gcm<34> PMID:10588877; gcm<N7-4> PMID:10588877
- N (Notch): N<264-39> PMID:2576376

Further genes annotated to more specific terms (8):
Abd-B, hth, CycE, stg, pbl, exd, CycA, abd-A

Identifier: FBbt:00005145
Synonyms: glial precursor cell
Parent terms: is a neuroblast
Child terms with annotated genes: abdominal neuroblast NB6-4 (8)
